# basal dendrite development (GO:0150018)

Organism: Mus musculus
Source: miEAA, GO Annotations indirect mature

microRNAs (1):
- mmu-miR-200a-3p
